TG(20:4(5Z,8Z,11Z,14Z)/20:1(11Z)/o-18:0)
Homo sapiens, Harmonizome dataset HMDB Metabolites of Enzymes

Link: http://www.hmdb.ca/metabolites/HMDB54143
Set type: metabolite
Association: protein-metabolite associations by manual literature curation
Measurement: association by literature curation

Genes (34):
- APOA1 (apolipoprotein A1)
- APOA4 (apolipoprotein A4)
- APOA5 (apolipoprotein A5)
- APOB (apolipoprotein B)
- APOC3 (apolipoprotein C3)
- APOE (apolipoprotein E)
- CD36 (CD36 molecule (CD36 blood group))
- CEL (carboxyl ester lipase)
- CES1 (carboxylesterase 1)
- CETP (cholesteryl ester transfer protein)
- CPT1A (carnitine palmitoyltransferase 1A)
- CPT1B (carnitine palmitoyltransferase 1B)
- CPT2 (carnitine palmitoyltransferase 2)
- DGAT1 (diacylglycerol O-acyltransferase 1)
- DGAT2 (diacylglycerol O-acyltransferase 2)
- LIPA (lipase A, lysosomal acid type)
- LIPC (lipase C, hepatic type)
- LIPE (lipase E, hormone sensitive type)
- LIPF (lipase F, gastric type)
- LIPG (lipase G, endothelial type)
- LPL (lipoprotein lipase)
- MGLL (monoglyceride lipase)
- MOGAT1 (monoacylglycerol O-acyltransferase 1)
- MOGAT2 (monoacylglycerol O-acyltransferase 2)
- MOGAT3 (monoacylglycerol O-acyltransferase 3)
- MTTP (microsomal triglyceride transfer protein)
- P4HB (prolyl 4-hydroxylase subunit beta)
- PLB1 (phospholipase B1)
- PNLIP (pancreatic lipase)
- PNLIPRP1 (pancreatic lipase related protein 1)
- PNLIPRP2 (pancreatic lipase related protein 2 (gene/pseudogene))
- PNPLA3 (patatin like domain 3, 1-acylglycerol-3-phosphate O-acyltransferase)
- PNPLA4 (patatin like domain 4, phospholipase and triacylglycerol lipase)
- SLC27A1 (solute carrier family 27 member 1)
